# L-threonine transmembrane transporter activity

Organism: Homo sapiens
Source: Gene Ontology annotations
Aspect: molecular function
Evidence codes: IBA biological aspect of ancestor; IDA direct assay

Enables the transfer of L-threonine from one side of a membrane to the other. L-threonine is (2R*,3S*)-2-amino-3-hydroxybutanoic acid.

Genes annotated directly (1):
- SLC1A4 (solute carrier family 1 member 4): enables, IDA PMID:8340364; IBA

Identifier: GO:0015195
Parent terms: is a neutral L-amino acid transmembrane transporter activity; is a L-amino acid transmembrane transporter activity
